Set: Cancer of bronchus; lung
Species: Homo sapiens
Database: Enrichr library PheWeb 2019
Set type: genes mapped to variants associated with a trait
Resource: http://pheweb.sph.umich.edu/

Genes (24):
SPANXC, TLL1, CYLC2, JUN, TENM2, SDK1, RFC5, NGFR, NTNG2, RP11-706O15.1, PTPRG, CNTNAP2, UBE2V2, CCDC28A, SPIDR, MRRF, RP11-187E13.1, NREP, KCNMA1, SMARCA2, SOX13, MSI2, PRKDC, WNT5A
